# protein binding (part 2 of 15)

Organism: Arabidopsis thaliana
Source: Gene Ontology annotations
Aspect: molecular function
Further genes annotated only to more specific terms: 1285
Evidence codes: IDA direct assay; IPI physical interaction

Binding to a protein.

Genes annotated directly, continued:
- SEC10b: enables, IPI with EXO70E2 PMID:24307681
- ATG8F: enables, IPI with NBR1 PMID:21606687; IPI with AT1G17780 PMID:29313416; IPI with AT1G73130 PMID:29313416; IPI with AT2G16575 PMID:29313416; 1 more
- NF-YC7: enables, IPI with UniProtKB:Q67XJ2 PMID:28650476; IPI with NF-YB6 PMID:28650476; IPI with NF-YB8 PMID:28650476; IPI with NF-YB2 PMID:28650476; 2 more
- TED4: enables, IPI with HBP5 PMID:22991161
- AT2G44920 (Tetratricopeptide repeat (TPR)-like superfamily protein): enables, IPI with UniProtKB:P0AA25 (occurs in chloroplast thylakoid lumen) PMID:20049866
- ASIL2: enables, IPI with CHR5 PMID:28650476; IPI with AT5G05550 PMID:28650476; IPI with LOL2 PMID:28650476; IPI with AT3G58630 PMID:28650476; 1 more
- AT1G30920: enables, IPI with AT5G42190 PMID:23166809
- AT1G72490: enables, IPI with TOC132, TOC120, TOC34 PMID:37741279
- TIC110: enables, IPI with TIC40 (occurs in Toc complex; occurs in chloroplast envelope) PMID:15829604; IPI with TIC40 (occurs in Toc complex; occurs in chloroplast envelope) PMID:17535810; IPI with GDC1 PMID:21505433; IPI with CLPC1 PMID:26586836; 1 more
- FBH2: enables, IPI with B160 PMID:33604650
- BRL2: enables, IPI with TTL3 PMID:19000166; IPI with VIK PMID:19000166; IPI with GRF2 PMID:19452453; IPI with AT1G51790 PMID:29320478; 3 more
- AT3G14120: enables, IPI with RAE1 PMID:21189294
- AGL103: enables, IPI with MEE14 PMID:26462908
- TOC120: enables, IPI with AT1G72490 PMID:37741279
- AT3G25790: enables, IPI with ERF4 PMID:28650476; IPI with ERF8 PMID:28650476; IPI with IAA20 PMID:32612234; IPI with ERF4 PMID:32612234; 3 more
- WNK8 (with no lysine (K) kinase 8): enables, IPI with DET3 PMID:16427632; IPI with EDM2 PMID:20149132; IPI with DET3 PMID:21798944; IPI with AGB1 PMID:22940907; 1 more
- ADC1: enables, IPI with ADC2 PMID:28109885
- AT2G47880: enables, IPI with AHBP-1B PMID:22207719; IPI with TGA1 PMID:32612234; IPI with TIFY8 PMID:32612234; IPI with CSN5B PMID:32612234
- EMB3012: enables, IPI with RAE1 PMID:21189294
- GSR 1: enables, IPI with CRK3 PMID:16472779; IPI with GRF3 PMID:21094157
- MCM4: enables, IPI with ETG1 PMID:18528439
- SAG101: enables, IPI with EDS1 PMID:16040633; IPI with EDS1 PMID:21434927
- FUS12 (proteasome family protein): enables, IPI with FUS6 PMID:11854419; IPI with FUS6 PMID:12615944
- SYP61: enables, IPI with SYP41 PMID:15919093; IPI with SYP51 PMID:21798944; IPI with SYP121 PMID:25082856; IPI with PIP3 PMID:25082856
- PUB39: enables, IPI with KAI2 PMID:32612234
- AT2G45340: enables, IPI with AT1G51890 PMID:29320478; IPI with AT1G63430 PMID:29320478; IPI with AT1G49100 PMID:29320478; IPI with AT3G21340 PMID:29320478; 2 more
- AT5G45060: enables, IPI with TTR1 PMID:25744164
- KIWI: enables, IPI with KELP PMID:28650476; IPI with ATAUX2-11 PMID:32612234; IPI with IAA9 PMID:32612234; IPI with IAA34 PMID:32612234; 1 more
- CLPS3: enables, IPI with PCFS4 PMID:18298670; IPI with PCFS4 PMID:18479511
- AT4G31615: enables, IPI with REM1 PMID:31708954
- AT2G02160: enables, IPI with IAA16 PMID:32612234; IPI with IAA20 PMID:32612234; IPI with TGA6 PMID:32612234
- AT2G42300 (basic helix-loop-helix (bHLH) DNA-binding superfamily protein): enables, IPI with PIF4 PMID:33951433; IPI with PIL6 PMID:33951433
- VPS2.1: enables, IPI with AT5G04920 PMID:21442383; IPI with VPS37-1 PMID:21442383; IPI with VPS2.2 PMID:22010978; IPI with SKD1 PMID:24812106
- AT5G53320: enables, IPI with AT1G51790 PMID:29320478; IPI with AT1G56120 PMID:29320478; IPI with PRK1 PMID:29320478; IPI with AT1G49100 PMID:29320478; 2 more
- HB20: enables, IPI with NF-YB7 PMID:28650476
- FLN2: enables, IPI with TRX z (occurs in chloroplast nucleoid) PMID:20511297; IPI with PTAC5 PMID:24019900; IPI with FLN1 PMID:24019900
- YAK1: enables, IPI with RAPTOR1 PMID:31216485
- AT1G73130: enables, IPI with ATG8F PMID:29313416; IPI with APG8A PMID:29313416
- SUVH1: enables, IPI with AT2G01710 PMID:30523112; IPI with AT2G01710, EIP9 PMID:30523112; IPI with EIP9 PMID:30523112; IPI with SUVH3, EIP9 PMID:30589221
- AT2G28240: enables, IPI with MOM PMID:36711532; IPI with AT1G43770 PMID:36711532; IPI with AT4G11560 PMID:36711532; IPI with AT5G16680 PMID:36711532; 1 more
- NF-YB7: enables, IPI with NF-YC11 PMID:21798944; IPI with NF-YC10 PMID:25490919; IPI with NF-YC8 PMID:28650476; IPI with NF-YC12 PMID:28650476; 6 more
- AT2G31220 (basic helix-loop-helix (bHLH) DNA-binding superfamily protein): enables, IPI with AT1G10610 PMID:28650476
- AT5G01590: enables, IPI with Tic20-I PMID:23372012; IPI with emb1211 PMID:23372012; IPI with ycf1 PMID:23372012; IPI with UniProtKB:P56786 PMID:23372012
- CDT1: enables, IPI with WIH1 PMID:29272523; IPI with AT2G33520 PMID:29272523
- DEL3: enables, IPI with CDKB1;1 PMID:20706207
- ARR7: enables, IPI with UniProtKB:Q67XQ1 PMID:16965536; IPI with AHP3 PMID:16965536; IPI with AHP2 PMID:16965536; IPI with NUDT3 PMID:18642946; 3 more
- LYK2: enables, IPI with LYK5 PMID:34558681
- GSTU4: enables, IPI with CYP71A13, PAD3 PMID:18650403; IPI with CYP71A13 PMID:31511315
- OEP16-1 (outer plastid envelope protein 16-1): enables, IPI with PORA PMID:15773849
- ZF3: enables, IPI with ARR15 PMID:18642946
- ARF19: enables, IPI with SHY2 PMID:15889151; IPI with IAA14 PMID:16236149; IPI with IAA18 PMID:18505759; IPI with IAA16 PMID:21734647; 49 more
- PGR7 (proton gradient regulation 7): enables, IPI with HEMA2 PMID:22180625; IPI with HEMA1 PMID:22180625
- AT2G41820: enables, IPI with BAK1 PMID:35087541
- AT3G01340 (Transducin/WD40 repeat-like superfamily protein): enables, IPI with SUF4 PMID:38139079
- RPN10: enables, IPI with UniProtKB:P0CG48 PMID:20059542; IPI with DSK2 PMID:20059542; IPI with AT3G07090 PMID:32612234
- AT5G63020 (Disease resistance protein (CC-NBS-LRR class) family): enables, IPI with TOPP4 PMID:31257685
- GOA: enables, IPI with AGL16 PMID:15805477; IPI with TCP4 PMID:28650476
- CKA2: enables, IPI with GRF2 PMID:19452453
- PP2A: enables, IPI with RCN1 PMID:10091592; IPI with EER4 PMID:16640601; IPI with CHIP PMID:16640601; IPI with AT1G13460 PMID:25489022; 4 more
- AT2G41620 (Nucleoporin interacting component (Nup93/Nic96-like) family protein): enables, IPI with GRF2 PMID:19452453; IPI with RAE1 PMID:21189294
- HB33: enables, IPI with HB21 PMID:16428600; IPI with HB23 PMID:16428600; IPI with HB25 PMID:16428600; IPI with HB34 PMID:16428600; 11 more
- MOS7 (nuclear pore complex protein-like protein): enables, IPI with RAE1 PMID:21189294
- AT5G27650: enables, IPI with FVE PMID:25600937; IPI with FVE PMID:29314758
- AT3G24880: enables, IPI with TAF14; IPI with ARP4; IPI with AT2G47210; IPI with GAS41; 2 more
- SIB1: enables, IPI with SIGA PMID:11943170; IPI with WRKY25 PMID:21990940; IPI with WRKY33 PMID:21990940
- NRPD2A: enables, IPI with NRPD1B PMID:16839878; IPI with NRPD1A PMID:16839878
- LINC1: enables, IPI with SUN1 PMID:24667841; IPI with SUN2 PMID:24667841; IPI with AT4G31430 PMID:24824484; IPI with AT3G03140 PMID:30914470
- AT2G03500: enables, IPI with TCP14 PMID:21798944; IPI with JMJD5 PMID:25132385; IPI with TCP14 PMID:28650476
- ADR1: enables, IPI with PAD4 PMID:39509471; IPI with EDS1 PMID:39509471
- CYCD4;2: enables, IPI with ICK5 PMID:20706207; IPI with CKS1 PMID:20706207; IPI with CKS2 PMID:20706207; IPI with AT2G32710 PMID:20706207; 4 more
- MORF1: enables, IPI with MORF1 PMID:22411807; IPI with MORF3 PMID:22411807; IPI with AT3G02330 PMID:26048647; IPI with AT4G14050 PMID:26470017; 1 more
- AT5G45780: enables, IPI with AT1G63430 PMID:29320478; IPI with AT3G14840 PMID:29320478; IPI with AT2G23300 PMID:29320478; IPI with TMK1 PMID:29320478; 8 more
- ARR9: enables, IPI with AHP3 PMID:10930573; IPI with AHP2 PMID:10930573; IPI with AHP1 PMID:10930573; IPI with UniProtKB:Q67XQ1 PMID:16965536; 10 more
- STY17: enables, IPI with MKK7 PMID:38059690
- OFP8: enables, IPI with AT1G11510 PMID:28650476
- VIN3: enables, IPI with VRN2 PMID:16983073; IPI with VRN5 PMID:17114575; IPI with VEL1 PMID:17114575; IPI with VRN5 PMID:17174094; 1 more
- DMC1: enables, IPI with RAD51 PMID:15014444; IPI with BRCA2B PMID:15014444; IPI with BRCA2(IV) PMID:15014444; IPI with RAD51 PMID:16415210; 5 more
- DDB1A: enables, IPI with CUL4 PMID:16792691; IPI with CUL4 PMID:16844902; IPI with FUS9 PMID:16844902; IPI with AT1G65030 PMID:18223036; 25 more
- LIL3:2: enables, IPI with GGR PMID:20823244; IPI with AT1G74470 PMID:20823244; IPI with LIL3:1 PMID:26320415
- AT3G53630: enables, IPI with GUN1 PMID:33108535
- SCE1: enables, IPI with SIZ1 PMID:18502747; IPI with HPY2 PMID:19682286; IPI with SUMO1 PMID:21413927; IPI with SUMO2 PMID:21413927; 1 more
- SAD2: enables, IPI with MYB4 PMID:17993626; IPI with MYB7 PMID:26332741
- ING2: enables, IPI with CLF PMID:41130979; IPI with FIE PMID:41130979; IPI with EMF2 PMID:41130979
- AT3G19240: enables, IPI with RAN-1 PMID:33999950
- CRF1: enables, IPI with CRF7 PMID:21705390; IPI with CRF8 PMID:21705390; IPI with CRF5 PMID:21705390; IPI with CRF6 PMID:21705390; 5 more
- ALB4: enables, IPI with PTAC4 PMID:26265777; IPI with ALB3 PMID:26265777; IPI with CPSRP54 PMID:26265777; IPI with ALB3 (occurs in chloroplast; occurs in thylakoid membrane; occurs in thylakoid) PMID:26265777; 5 more
- AT1G70790: enables, IPI with AT5G63460 PMID:31102784; IPI with FER PMID:36527240; IPI with AT4G39110 PMID:36527240
- DOG1: enables, IPI with DREB2A PMID:32612234; IPI with PP2CA PMID:32612234; IPI with AHG1 PMID:32612234; IPI with HAI2 PMID:32612234; 2 more
- EIF2: enables, IPI with TIF3H1 PMID:20444226; IPI with EIF3E PMID:20444226
- AT5G14600: enables, IPI with AT2G45730 PMID:34406456; IPI with MPK4 PMID:34406456
- ATMAK3: enables, IPI with CPSF30 PMID:28650476; IPI with TCP4 PMID:28650476; IPI with TCP14 PMID:28650476; IPI with ATO PMID:28650476; 1 more
- AT5G05190: enables, IPI with AT3G08530 PMID:25747881; IPI with EDR1 PMID:25747881; IPI with BRX PMID:32612234
- CYCA2;1 (cyclin a2;1): enables, IPI with AT1G01880 PMID:20706207; IPI with CDKB1;1 PMID:20706207; IPI with AT4G24820 PMID:20706207; IPI with RPT6A PMID:20706207; 1 more
- MYB53: enables, IPI with ARABIDILLO-1 PMID:24902892
- GRX4: enables, IPI with BZIP24 PMID:21798944; IPI with BRX PMID:32612234
- DWF1: enables, IPI with AT3G54130 PMID:32612234; IPI with SLOMO PMID:37950543
- BMY2: enables, IPI with BAM7 PMID:28650476
- LSMT-L: enables, IPI with HAT22 PMID:28650476; IPI with IAA6 PMID:28650476
- ckl4: enables, IPI with CRY2 PMID:23897926; IPI with MYB73 PMID:32612234; IPI with MYBR1 PMID:32612234; IPI with ACBP4 PMID:32612234
- LUH: enables, IPI with SEU PMID:18390806; IPI with AFO PMID:19837869; IPI with YAB5 PMID:19837869; IPI with YAB3 PMID:19837869; 5 more
- AT2G17020: enables, IPI with AT5G42190 PMID:23166809
- PKS2: enables, IPI with BRX PMID:32612234; IPI with AT1G35560 PMID:32612234
- AT1G02740: enables, IPI with HAM1 PMID:25183522; IPI with HAM2 PMID:25183522; IPI with NRP1 PMID:32324922
- ER: enables, IPI with STOMAGEN PMID:26083750; IPI with GSO1 PMID:29320478; IPI with HSL2 PMID:29320478; IPI with SRF3 PMID:29320478; 10 more
- GA3OX2: enables, IPI with CSN5B PMID:32612234; IPI with AT1G35560 PMID:32612234
- FAH1: enables, IPI with CB5-A PMID:19054355
- AT1G03457: enables, IPI with UBA1A PMID:32612234
- GLR5: enables, IPI with GRF2 PMID:19452453
- IAA34: enables, IPI with IAA16 PMID:21734647; IPI with IAA19 PMID:21734647; IPI with IAA20 PMID:21734647; IPI with ATAUX2-11 PMID:21734647; 91 more
- RGP4: enables, IPI with RGP2 PMID:21478444; IPI with RGP1 PMID:21478444
- MYA1: enables, IPI with AT1G08800 PMID:23995081; IPI with AT1G70750 PMID:23995081
- AGD5 (ARF-GAP domain 5): enables, IPI with ARF1A1C PMID:21105926
- NIMIN1: enables, IPI with UniProtKB:Q8L9W4 PMID:11442055; IPI with NPR1 PMID:15749762; IPI with UniProtKB:Q8L9W4 PMID:15749762; IPI with NPR1 PMID:21798944; 8 more
- AT4G02110 (transcription coactivator): enables, IPI with RAD51 PMID:36727295
- AT5G19940: enables, IPI with PSY PMID:37966976
- UCL1: enables, IPI with CLF PMID:21518870; IPI with SKP1 PMID:21518870
- EMB3103: enables, IPI with MORF9, AGI_LocusCode:AT2G33430 PMID:28158776
- AGL18: enables, IPI with HMG PMID:28650476; IPI with AGL15 PMID:34850203
- DREB2C: enables, IPI with ABF2 PMID:20395451
- SWN: enables, IPI with VRN2 PMID:15456723; IPI with VRN2 PMID:16983073; IPI with GRF2 PMID:19452453; IPI with AT3G42660 PMID:28428341; 2 more
- SDG37: enables, IPI with GBF4 PMID:28650476
- AT4G05460 (RNI-like superfamily protein): enables, IPI with SK4 PMID:23166809; IPI with SKP1 PMID:23166809; IPI with SK3 PMID:23166809; IPI with AT5G42190 PMID:23166809
- PHP: enables, IPI with ELF8 PMID:20363855; IPI with VIP3 PMID:20363855; IPI with VIP4 PMID:20363855
- PVA12: enables, IPI with UNE18 (occurs in endoplasmic reticulum) PMID:19207211; IPI with AT2G17740 PMID:28107777; IPI with AT2G17740 (occurs in endomembrane system) PMID:28107777
- AT3G23620: enables, IPI with AT2G37990 PMID:30210511
- AT5G10290: enables, IPI with BAM3 PMID:29320478; IPI with AT5G62710 PMID:29320478; IPI with AT1G64210 PMID:29320478; IPI with TRX5 PMID:37797370
- AT2G14510: enables, IPI with AT1G69990 PMID:29320478; IPI with ERL2 PMID:29320478; IPI with SUB PMID:29320478; IPI with SARK PMID:29320478; 3 more
- BLI (BLISTER): enables, IPI with BZR1 PMID:37335918; IPI with BIN2 PMID:37335918
- MYB80: enables, IPI with AMS PMID:27460657; IPI with AMS PMID:30018171; IDA PMID:32374882
- AT1G21610 (wound-responsive family protein): enables, IPI with HIRA PMID:25086063
- ERF4: enables, IPI with SAP18 PMID:16429262; IPI with TCP10 PMID:28650476; IPI with TCP14 PMID:28650476; IPI with TCP15 PMID:28650476; 18 more
- LDL1: enables, IPI with OTLD1 PMID:21690391
- EID1: enables, IPI with SKP1 (occurs in nucleus) PMID:12795696; IPI with AT5G42190 (occurs in nucleus) PMID:12795696; IPI with SK11 (occurs in nucleus) PMID:16412087; IPI with SK14 (occurs in nucleus) PMID:16412087; 9 more
- AT1G05700: enables, IPI with AT5G01890 PMID:29320478
- RSH1: enables, IPI with RPP4 PMID:11846877; IPI with RPP5 PMID:11846877
- UBP1B: enables, IPI with UBA1A PMID:12024044
- PYM: enables, IPI with MAGO PMID:16953428; IPI with Y14 PMID:16953428
- AT5G67000: enables, IPI with SCL5 PMID:32612234; IPI with SCL21 PMID:32612234
- SAF1: enables, IPI with SK19 PMID:22018967
- AT4G26630: enables, IPI with AT1G13930 PMID:25387881; IPI with AT1G20940 PMID:25387881; IPI with AT1G61730 PMID:25387881; IPI with ROC3 PMID:25387881; 14 more
- PYE: enables, IPI with AT1G03040 PMID:21798944; IPI with TCP15 PMID:21798944; IPI with bHLH104 PMID:25452667; IPI with bHLH115 PMID:25452667; 6 more
- SEU: enables, IPI with LUG PMID:15277686; IPI with AGL24 PMID:16679456; IPI with AP1 PMID:16679456; IPI with LUG PMID:16679456; 7 more
- KCS1: enables, IPI with KCS1 PMID:32433816
- AT5G65250: enables, IPI with SS4, AT5G60390 PMID:39921382
- AT1G14770: enables, IPI with FVE PMID:25600937
- RGLG1: enables, IPI with UBC35 PMID:17586653; IPI with ERF53 PMID:22095047; IPI with PP2CA PMID:27577789; IPI with PP2CA PMID:30730075; 1 more
- AT3G11600: enables, IPI with AT5G06270 PMID:28526410
- PYL5: enables, IPI with HAB1 (occurs in nucleus; occurs in cytoplasm) PMID:19407142; IPI with HAB1 PMID:19624469; IPI with HAB1 (occurs in nucleus; occurs in cytoplasm) PMID:19624469; IPI with ABI1 PMID:19874541; 23 more
- PSAF: enables, IPI with AT3G56010 PMID:38503963
- ERD15: enables, IPI with PAB2 PMID:15650869; IPI with PAB4 PMID:22118612; IPI with PAB2 PMID:22118612; IPI with PAB8 PMID:22118612
- RAD50: enables, IPI with MRE11 PMID:17672843
- SGT1A: enables, IPI with PBS2 PMID:11847307; IPI with UniProtKB:Q0Q0I7 PMID:18818696; IPI with UniProtKB:Q7XJ80 PMID:18818696; IPI with UniProtKB:A0A0H3NF38 PMID:23935490; 1 more
- AT3G29185 (glutamate NMDA receptor subunit epsilon-1, putative (DUF3598)): enables, IPI with ATPC1 PMID:30012777; IPI with atpE PMID:30012777; IPI with atpB PMID:30012777
- IQD7: enables, IPI with FER PMID:36053485
- PAP1: enables, IPI with EGL3 PMID:12917293; IPI with GL3 PMID:12917293; IPI with ATMYC1 PMID:15361138; IPI with EGL3 PMID:15361138; 71 more
- CBL3: enables, IPI with CIPK1 PMID:10590166; IPI with SIP3 PMID:11115898; IPI with CIPK1 PMID:11115898; IPI with SIP3 PMID:11230129; 5 more
- PRL: enables, IPI with ETG1 PMID:18528439; IPI with GRF2 PMID:19452453; IPI with CEL3 PMID:20706207; IPI with AT2G31920 PMID:20706207
- Lhca5: enables, IPI with LHCA1 PMID:15563470; IPI with LHCA2 PMID:17107674; IPI with LHCA1 PMID:21806943
- AT3G61950: enables, IPI with ICE1 PMID:30072714; IPI with DREB1A PMID:30072714
- OHP: enables, IPI with HCF244 PMID:29438089
- UCH2: enables, IPI with CDPK2 PMID:19130088
- OPS: enables, IPI with AT2G32280 PMID:25149602
- JLO: enables, IPI with TCP14 PMID:28650476; IPI with LBD4 PMID:28650476
- DRNL: enables, IPI with PHV PMID:17376809; IPI with BIM1 PMID:18830673; IPI with UniProtKB:O22793 PMID:32612234; IPI with GA3OX1 PMID:32612234; 13 more
- HDG3: enables, IPI with AT1G72570 PMID:25564655; IPI with ANT PMID:25564655; IPI with AIL7 PMID:25564655; IPI with BBM PMID:25564655
- RVE2: enables, IPI with BRC1 PMID:28650476; IPI with HB30 PMID:28650476
- PEX11A (peroxin 11A): enables, IPI with ARC5 PMID:20179140; IPI with FIS1B PMID:20179140
- AT2G21385: enables, IPI with atpB PMID:27208269
- PEX7: enables, IPI with PEX5 PMID:11978862; IPI with PKT3 PMID:32612234; IPI with HSL1 PMID:32612234; IPI with TIFY8 PMID:32612234; 1 more
- AT1G72270: enables, IPI with AT1G20870 PMID:27470001; IPI with AT1G54840 PMID:27470001; IPI with ROS4 PMID:27470001; IPI with AT4G31270 PMID:27470001; 1 more
- MNP: enables, IPI with GNC PMID:23335616; IPI with GATA19 PMID:23335616; IPI with CGA1 PMID:23335616; IPI with JAG PMID:26390296; 1 more
- EMB3142: enables, IPI with RAE1 PMID:21189294
- ATO: enables, IPI with AT4G00870 PMID:28650476; IPI with HB21 PMID:28650476; IPI with ATMAK3 PMID:28650476; IPI with TCP10 PMID:28650476; 7 more
- GMD1: enables, IPI with GRF2 PMID:19452453
- AT1G73660: enables, IPI with LHCA3 PMID:24320620; IPI with UGT72E1 PMID:24320620; IPI with AT4G08850 PMID:24320620; IPI with AT4G17250 PMID:24320620; 2 more
- GMII: enables, IPI with GALT1 PMID:23400704
- VAP27-1: enables, IPI with PIP3 PMID:21798944; IPI with AT1G12390 PMID:21798944; IPI with AT5G12880 PMID:21798944; IPI with AT1G17080 PMID:21798944; 1 more
- IQD16: enables, IPI with CAM2 PMID:28115582
- AT3G10180: enables, IPI with AT1G69400 PMID:39414927
- TUB5 (tubulin beta-5 chain): enables, IPI with PLP3a PMID:18390592
- RPC14: enables, IPI with HSL1 PMID:32612234; IPI with EBF1 PMID:32612234
- AT5G01890: enables, IPI with AT1G05700 PMID:29320478; IPI with AT1G07550 PMID:29320478; IPI with AT1G51820 PMID:29320478; IPI with AT1G67720 PMID:29320478; 9 more
- AT3G02280: enables, IPI with AT5G18400 PMID:20406405
- MLO9: enables, IPI with MLO9, CNGC18 PMID:32055051
- AT4G29120: enables, IPI with PYL6 PMID:32612234; IPI with RCAR3 PMID:32612234
- XIK: enables, IPI with AT1G08800 PMID:23995081; IPI with AT5G16720 PMID:23995081; IPI with AT1G70750 PMID:23995081
- AT1G55805 (BolA-like family protein): enables, IPI with CXIP2 PMID:24203231; IPI with CXIP1 PMID:24203231; IPI with GRXS17 PMID:24203231
- ROPGEF11: enables, IPI with ROPGEF1 PMID:27192441
- AT3G22660: enables, IPI with NSN1 PMID:26163696; IPI with HB32 PMID:32612234
- ZPR3: enables, IPI with REV PMID:18055602
- MEE5: enables, IPI with SUS2 PMID:19261069; IPI with emb1507 PMID:19261069
- CASP5 (Uncharacterized protein family (UPF0497)): enables, IPI with CASP4 PMID:21593871; IPI with CASP1 PMID:21593871; IPI with CASP3 PMID:21593871
- FLN1 (fructokinase-like 1): enables, IPI with TRX z (occurs in chloroplast nucleoid) PMID:20511297; IPI with PTAC7 PMID:23082802; IPI with FLN2 PMID:24019900; IPI with AT4G13495 PMID:41073757
- EIL3: enables, IPI with MYB72 PMID:18218967
- AT1G12530: enables, IPI with SDG25 PMID:23690534
- MORF2: enables, IPI with UniProtKB:O22793 PMID:22411807; IPI with MORF9 PMID:22411807; IPI with AT3G20930 PMID:25768119; IPI with AT4G18520 PMID:26123918; 5 more
- ITN1: enables, IPI with RTV1 PMID:22664102
- BSL1: enables, IPI with GRF2 PMID:19452453; IPI with CDL1 PMID:21855796; IPI with CDG1 PMID:21855796; IPI with BASL PMID:33941907
- PAA1: enables, IPI with RGL3 PMID:32612234
- CYCT1;3: enables, IPI with CDKC2 PMID:12678503; IPI with CDKC;1 PMID:12678503; IPI with CDKC;1 PMID:20706207; IPI with CDKC2 PMID:20706207
- NAC045: enables, IPI with NAC097 PMID:21245844
- IDD5: enables, IPI with SCL3 PMID:24821766; IPI with RGA1 PMID:24821766
- AT3G22240: enables, IPI with WIH1 PMID:29272523
- TMM (Leucine-rich repeat (LRR) family protein): enables, IPI with GRF2 PMID:19452453; IPI with STOMAGEN PMID:26083750
- MYB113: enables, IPI with FASS PMID:32612234; IPI with MEE11 PMID:32612234
- AT4G25320: enables, IPI with AT5G51590 PMID:23335615
- MAP3KA: enables, IPI with AT5G18610 PMID:27679653
- AT1G55270: enables, IPI with PAL1 PMID:30542810
- AT2G21480: enables, IPI with RALFL4, RALFL19 PMID:29242234; IPI with ANX1, ANX2 PMID:29242234; IPI with COBL11 PMID:38007687
- NF-YB8: enables, IPI with NF-YC8 PMID:28650476; IPI with NF-YC12 PMID:28650476; IPI with NF-YC9 PMID:28650476; IPI with NF-YC7 PMID:28650476
- PIF3: enables, IPI with PHYB (occurs in nucleus) PMID:10466729; IPI with PHYA (occurs in nucleus) PMID:10995393; IPI with PHYB (occurs in nucleus) PMID:10995393; IPI with HFR1 PMID:10995393; 28 more
- HSP93-III: enables, IPI with AT2G03390 PMID:26419670
- AT1G51520: enables, IPI with RCN1 PMID:32612234
- MYB54: enables, IPI with MYB73 PMID:32612234; IPI with KNAT1 PMID:32612234; IPI with AT1G12890 PMID:32612234; IPI with RGL2 PMID:32612234; 11 more
- TUB8: enables, IPI with GRF2 PMID:19452453; IPI with ATG6 PMID:26566764
- FLS1: enables, IPI with TT4 PMID:18467451; IPI with TT4 PMID:21669202
- AT5G09995: enables, IPI with AT1G42960 PMID:39489480
- AS1: enables, IPI with AS2 PMID:19228338; IPI with RCD1 PMID:19548978; IPI with AS2 PMID:32612234; IPI with MYB73 PMID:32612234; 10 more
- SKP1: enables, IPI with TIR1 PMID:10398681; IPI with UniProtKB:P15597 PMID:11250154; IPI with PAD1 PMID:11387208; IPI with GRH1 PMID:12008900; 67 more
- AME3: enables, IPI with RSZ21 PMID:32612234; IPI with RS31 PMID:32612234
- AT3G13175: enables, IPI with ELIP1, BCB PMID:28465462
- MSH2: enables, IPI with MSH6 PMID:10852942; IPI with MSH3 PMID:10852942; IPI with MSH7 PMID:10852942
- VGD1: enables, IPI with S1P PMID:19144003
- CAN: enables, IPI with UniProtKB:Q8H0X6 PMID:24076026
- SPT: enables, IPI with HEC1 PMID:17855426; IPI with HEC2 PMID:17855426; IPI with RGL2 PMID:20093430; IPI with RGA1 PMID:20093430; 13 more
- ARR3: enables, IPI with TCP15 PMID:32612234
- WRKY42: enables, IPI with WRKY47 PMID:28650476
- FZR3: enables, IPI with HBT PMID:17944809; IPI with AT1G06590 PMID:20706207; IPI with AT1G14810 PMID:20706207; IPI with PGM3 PMID:20706207; 25 more
- AT5G15080: enables, IPI with SD1-29 PMID:31922267; IPI with BAM1 (occurs in plasma membrane) PMID:34935965; IPI with BAM3 (occurs in plasma membrane) PMID:34935965; IPI with AT2G23950 (occurs in plasma membrane) PMID:34935965; 2 more
- GF14 PHI: enables, IPI with UniProtKB:Q00403 PMID:10449590; IPI with CINV1 PMID:25256212
- AT1G60900: enables, IPI with ATU2AF65A PMID:24580679; IPI with AT5G51300 PMID:24580679; IPI with ATU2AF35A, U2AF35B PMID:30790290
- AT3G62950 (Thioredoxin superfamily protein): enables, IPI with AHBP-1B PMID:22207719
- AT1G31450 (Eukaryotic aspartyl protease family protein): enables, IPI with LURE1.2 PMID:33790463
- EMB1135: enables, IPI with CHR17 PMID:27680998; IPI with BRM PMID:27680998; IPI with CHR11 PMID:27680998; IPI with TCP5 PMID:28650476
- AT1G71410 (ARM repeat superfamily protein): enables, IPI with VTI1B, AT3G11130, SGR4 PMID:28751315; IPI with AT3G11130 PMID:28751315; IPI with VTI1B PMID:28751315; IPI with SGR4 PMID:28751315
- NYC1 (NAD(P)-binding Rossmann-fold superfamily protein): enables, IPI with NOL PMID:22366162
- AT5G11340: enables, IPI with EDR1 PMID:32457093
- APEM9: enables, IPI with PEX6 PMID:21487094; IPI with PEX19-1 PMID:21487094
- APX3: enables, IPI with AKR2B PMID:20215589; IPI with AKR2 PMID:20215589; IPI with AKR2 PMID:21057222
- AIP2: enables, IPI with ABI3 PMID:10743655; IPI with ABI3 PMID:15998807
- AT3G23170: enables, IPI with MPK6 PMID:28755319; IPI with MPK3 PMID:28755319; IPI with MPK4 PMID:28755319; IPI with AT2G27730 PMID:37301985
- BAK1: enables, IPI with BRI1 PMID:12150928; IPI with BRI1 PMID:12150929; IPI with BRL1 (occurs in endosome) PMID:12150929; IPI with BRL1 (occurs in endosome) PMID:15548744; 54 more
- BZIP34: enables, IPI with bZIP43 PMID:17719007; IPI with VIP1 PMID:17719007; IPI with AT2G40620 PMID:27896439
- TOP6B: enables, IPI with RHL2 PMID:11410368; IPI with RHL2 PMID:16339310; IPI with RHL2 PMID:26917763
- AT2G21230: enables, IPI with KNAT2, NGA1, KNAT1, HAT1 PMID:27402171; IPI with NGA1 PMID:27402171; IPI with HAT1 PMID:27402171; IPI with KNAT1 PMID:27402171; 4 more
- AT5G11460: enables, IPI with KIN10 PMID:29406622; IPI with KIN11 PMID:29406622; IPI with BRX PMID:32612234
- emb1507: enables, IPI with MEE5 PMID:19261069
- EMB3143: enables, IPI with CRD1, EMB3143, FNR1 PMID:29443418; IPI with FNR1 (occurs in chloroplast) PMID:29443418; IPI with CRD1 (occurs in chloroplast) PMID:29443418
- ERF12: enables, IPI with TCP15 PMID:21798944; IPI with LSU2 PMID:21798944; IPI with TOE2 PMID:21798944; IPI with LSD1 PMID:28650476; 23 more
- CAM3: enables, IPI with PEN3 PMID:26315018
- AT3G62220: enables, IPI with PYR1 PMID:35388459; IPI with PYL2 PMID:35388459; IPI with PYL1 PMID:35388459; IPI with PYL3 PMID:35388459; 3 more
- AT5G19350: enables, IPI with PRP39 PMID:34791475
- ESE3: enables, IPI with CIPK3 PMID:32612234; IPI with MYB54 PMID:32612234
- AT3G51130: enables, IPI with TIFY8 PMID:32612234
- TLP11: enables, IPI with SKP1 PMID:23166809; IPI with AT5G42190 PMID:23166809; IPI with SKP1, AT5G42190 PMID:25168737
- EHB1: enables, IPI with NPH3 PMID:21367967; IPI with FER PMID:36527240
- CPK24: enables, IPI with CDPK2 PMID:23449501
- CIP8 (COP1-interacting protein 8): enables, IPI with COP1 PMID:10488108; IPI with UBC8 PMID:12028569; IPI with COP1 PMID:12028569; IPI with COP1 PMID:12827204
- AT3G52250: enables, IPI with HDA9 PMID:27930340; IPI with ABI3 PMID:31084884; IPI with CBF2, DREB1A, CBF1, HD2C PMID:32732349; IPI with HOS15 PMID:32732349
- MYB73: enables, IPI with RCAR3 PMID:24894996; IPI with IAA15 PMID:32612234; IPI with AT1G15200 PMID:32612234; IPI with UniProtKB:F4JL11 PMID:32612234; 101 more
- MMD1: enables, IPI with PKDM7D (occurs in nucleus; happens during meiotic cell cycle; occurs in PO:0020047) PMID:32572214
- SHP1: enables, IPI with SEP3 PMID:14555696; IPI with SEP3 PMID:15805477; IPI with AGL15 PMID:15805477; IPI with AGL21 PMID:15805477; 4 more
- NF-YC4: enables, IPI with NF-YC3 PMID:20487380; IPI with NF-YB3 PMID:20487380; IPI with CO PMID:20487380; IPI with NF-YB2 PMID:20487380; 7 more
- AT4G18520: enables, IPI with UniProtKB:O22793 PMID:26123918; IPI with RIP1 PMID:26123918; IPI with MORF9 PMID:26123918
- ZML1: enables, IPI with OCP3 PMID:21798944; IPI with ZML2 PMID:21798944; IPI with bbx23 PMID:28650476; IPI with ZML2 PMID:28650476; 15 more
- TIL1: enables, IPI with DPB2 PMID:16212602; IPI with TFL2 PMID:19947980
- HA1: enables, IPI with PPI1 PMID:12182706; IPI with PPI1 PMID:16279950; IPI with HA2 PMID:28358053; IPI with AT5G50000 PMID:31904040; 1 more
- AT2G47090: enables, IPI with WRKY33 PMID:33616649
- AT5G05800: enables, IPI with SAC52 PMID:25707794
- BET10: enables, IPI with BT2 PMID:15316289; IPI with BT4 PMID:15316289; IPI with BT1 PMID:15316289
- CBSX3: enables, IPI with AT4G27680 PMID:38891278
- ESP: enables, IPI with WRKY53 (occurs in nucleus) PMID:17369373
- PYL6: enables, IPI with HAB1 PMID:19407142; IPI with HAB1 PMID:19624469; IPI with ABI1 PMID:19874541; IPI with ABI2 PMID:19898420; 37 more
- BAG6: enables, IPI with AT1G49050, AT3G59660 PMID:26739014; IPI with AT3G59660 PMID:26739014
- BHLH92: enables, IPI with TTG1 PMID:28650476; IPI with TTG1 PMID:32612234
- CRD1: enables, IPI with FLU PMID:22212719; IPI with EMB3143 (occurs in chloroplast) PMID:29443418
- AIRP1: enables, IPI with UEV1D-4 PMID:21798944
- AT4G20970: enables, IPI with AT1G72210 PMID:28650476; IPI with AT4G01460 PMID:28650476
- BBX9: enables, IPI with BBX30 PMID:28650476; IPI with NF-YC8 PMID:28650476; IPI with BBX29 PMID:28650476
- SRT1: enables, IPI with LOS2 PMID:29107034; IPI with AT3G11100 PMID:29298835
- SNF7.2: enables, IPI with SKD1 PMID:20663085; IPI with VPS20.1 PMID:21442383; IPI with VPS20.2 PMID:21442383; IPI with SNF7.1 PMID:21442383; 3 more
- LOX2: enables, IPI with LSP1 PMID:11117257
- AT5G05510: enables, IPI with CDC20.5 PMID:21687678; IPI with CDC20.2 PMID:21687678; IPI with CDC20.1 PMID:21687678; IPI with AT1G69400 PMID:38466841; 1 more
- CLC-C: enables, IPI with PP2A PMID:27676158
- PRR3: enables, IPI with TOC1 PMID:18055606; IPI with BBX19 PMID:28650476
- TERT: enables, IPI with UniProtKB:Q56Y52 PMID:17911168; IPI with TRB1, TRB3, TRB2 PMID:24397874
- IAA5: enables, IPI with IAA16 PMID:21734647; IPI with IAA19 PMID:21734647; IPI with IAA20 PMID:21734647; IPI with ATAUX2-11 PMID:21734647; 56 more
- TPR1: enables, IPI with AT3G04490; IPI with SNC1 PMID:20647385; IPI with IAA10 PMID:22065421; IPI with TGA9 PMID:22065421; 45 more
- AT3G59350: enables, IPI with CLV1 PMID:33909893; IPI with BAM1, BAM1 PMID:33909893; IPI with BAM1 (occurs in plasma membrane) PMID:33909893; IPI with BAM3 (occurs in plasma membrane) PMID:33909893; 9 more
- AT3G15440: enables, IPI with SHY2 PMID:21245844
- PI: enables, IPI with SEP3 PMID:15604664
- AT1G34030: enables, IPI with GRF2 PMID:19452453
- AFP3: enables, IPI with TPL PMID:20360743
- ABI3: enables, IPI with AIP2 PMID:10743655; IPI with AIP3 PMID:10743655; IPI with BZO2H1 PMID:12657652; IPI with BZIP25 PMID:12657652; 5 more
- NAP1;2: enables, IPI with NAP1;4 PMID:19228338; IPI with NAP1;3 PMID:19228338; IPI with NAP1;1 PMID:19228338; IPI with NAP1;3 PMID:19825649; 2 more
- TOC1: enables, IPI with PIL1 PMID:11828029; IPI with ZTL PMID:14654842; IPI with ZTL PMID:15310821; IPI with ZTL PMID:17704763; 10 more
- AT1G74940: enables, IPI with FLC PMID:38053494
- GT-1 (Homeodomain-like superfamily protein): enables, IPI with GT-1 PMID:21245844

Identifier: GO:0005515
Synonyms: protein amino acid binding
Parent terms: is a binding
Child terms with annotated genes: SNARE binding (74); signaling receptor binding (118); calmodulin binding (188); profilin binding (2); cytoskeletal protein binding (357); transcription factor binding (44); phytochrome binding (4); enzyme binding (368); protein domain specific binding (98); clathrin binding (46); cyclin binding (2); GTP-dependent protein binding (3); heat shock protein binding (43); translation initiation factor binding (16); ubiquitin-like protein binding (90); GTPase activating protein binding (1); histone binding (98); identical protein binding (444); proteoglycan binding (1); phosphatidylinositol 3-kinase binding (2); S100 protein binding (1); dynein intermediate chain binding (3); virion binding (1); protein dimerization activity (722); calcium-dependent protein binding (1); protein kinase A binding (5); protein-folding chaperone binding (52); phosphoprotein binding (18); misfolded protein binding (3); translation elongation factor binding (3); preprotein binding (3); cullin family protein binding (28); modification-dependent protein binding (28)
